Organism: Rattus norvegicus
Source: Rat Genome Database disease ontology annotations
Evidence codes: ISO sequence orthology

Genes annotated directly (12):
- Lpar1 (lysophosphatidic acid receptor 1): ISO from CTD PMID:11087877
- Hspd1 (heat shock protein family D (Hsp60) member 1): ISO PMID:20393889
- Ahsp (alpha hemoglobin stabilizing protein): ISO PMID:18347943
- Tfpi (tissue factor pathway inhibitor): ISO PMID:9242522
- Rdh10 (retinol dehydrogenase 10): ISO from CTD PMID:27793605
- Ace (angiotensin I converting enzyme): ISO PMID:11085286
- Atr (ATR checkpoint kinase): ISO PMID:15282542
- Grhl3 (grainyhead-like transcription factor 3): ISO from CTD PMID:6635991
- Pdgfra (platelet derived growth factor receptor alpha): ISO from CTD PMID:11023856
- Tnfrsf1b (TNF receptor superfamily member 1B): ISO PMID:21187445
- Oxt (oxytocin/neurophysin I prepropeptide): ISO from CTD PMID:5067144
- Nfe2l2 (NFE2 like bZIP transcription factor 2): ISO from CTD PMID:29255069

Shown not to apply (1):
- F5 (coagulation factor V): no association, ISO PMID:14706682

Further genes annotated to more specific terms (6):
Arsl, Apoh, Cdk8, Prl, Col1a2, Rit1

Disease: Fetal Death
Death of the developing young in utero. BIRTH of a dead FETUS is STILLBIRTH.
Identifier: DOID:9001916
Synonyms: Fetal Demise; Fetal Mummification
Parent terms: is a Death; is a Pregnancy Complications
Child terms with annotated genes: Fetal Resorption (2); Stillbirth (5)
